axon midline choice point recognition
Drosophila melanogaster, Gene Ontology annotations

The recognition of molecules at the central nervous system midline choice point by an axon growth cone; this choice point determines whether the growth cone will cross the midline.

Identifier: GO:0016199
Parent terms: is a axon choice point recognition
Aspect: biological process
Evidence codes: IEA electronic annotation; IGI genetic interaction; IMP mutant phenotype; TAS traceable author statement

Genes annotated directly (26):
- Abl (Abl tyrosine kinase): involved in, IMP PMID:12973825
- alpha-Spec (alpha Spectrin): involved in, IGI with beta-Spec PMID:17121810; IEA
- beta-Spec (beta Spectrin): involved in, IMP PMID:17121810; IEA
- comm (commissureless): involved in, TAS PMID:10218152; IMP PMID:12165468; IMP PMID:12973825; IMP PMID:17049509
- drl (derailed): involved in, IMP PMID:12660735
- dsx (doublesex): involved in, IMP PMID:20040498
- eIF2beta (eukaryotic translation initiation factor 2 subunit beta): involved in, IMP PMID:17409115
- fra (frazzled): involved in, IMP PMID:12040057; IGI with Trim9 PMID:21338947; IMP PMID:22084112
- fru (fruitless): involved in, IMP PMID:20040498
- Galphaq (G protein alpha subunit q): involved in, IMP PMID:12040057
- Gyc76C (Guanylyl cyclase at 76C): involved in, IGI with Sema1a PMID:15282266; IGI with PlexA PMID:15282266
- kra (krasavietz): involved in, IMP PMID:17409115
- lola (longitudinals lacking): involved in, IGI with robo1 PMID:11880341; IGI with sli PMID:11880341; IGI with UniProtKB:O44924 PMID:11880341; IMP PMID:11880341; 1 more
- Nedd4 (Nedd4): involved in, IMP PMID:12165468
- PlexA (Plexin A): involved in, IMP PMID:15282266
- Rac1 (Rac1): involved in, IGI with Sos PMID:17114045
- RhoGAP93B (Rho GTPase activating protein at 93B): involved in, IGI with Sos PMID:17114045
- robo1 (roundabout 1): involved in, IMP PMID:12040057; IMP PMID:12973825; IMP PMID:17049509; IGI with Sos PMID:17114045; 2 more
- robo2 (roundabout 2): involved in, IEA
- Sac1 (Sac1 phosphatase): involved in, IMP PMID:22042447
- Sema1a (Semaphorin 1a): involved in, IMP PMID:15282266
- shot (short stop): involved in, IMP PMID:17409115
- sli (slit): involved in, IMP PMID:12973825; IMP PMID:15147761; IMP PMID:17049509; IGI with Sos PMID:17114045; 3 more
- Sos (Son of sevenless): involved in, IGI with robo1, Rac1, RhoGAP93B, sli PMID:17114045
- Trim9 (Tripartite motif containing 9): involved in, IGI with fra PMID:21338947; IMP PMID:21338947; IMP PMID:22084112; IMP PMID:24746793
- tutl (turtle): involved in, IMP PMID:19686588

Shown not to apply (2):
- Nedd4 : involved in, IMP PMID:15657595
- comm : involved in, IMP PMID:15657595
